# actin binding

Organism: Gallus gallus
Source: Gene Ontology annotations
Aspect: molecular function
Evidence codes: IBA biological aspect of ancestor; IDA direct assay; IEA electronic annotation; IMP mutant phenotype; ISS sequence or structural similarity; TAS traceable author statement

Binding to monomeric or multimeric forms of actin, including actin filaments.

Genes annotated directly (7):
- MYH11 (myosin, heavy chain 11, smooth muscle): enables, IMP PMID:9147986; IEA
- PHACTR4 (phosphatase and actin regulator 4): enables, IBA; IEA; ISS
- PHACTR1 (phosphatase and actin regulator 1): enables, IBA; IEA; ISS
- MYO6 (myosin VI): enables, IDA PMID:15044955
- PLS1 (plastin 1): enables, TAS PMID:1423665
- TNNI2 (troponin I2, fast skeletal type): contributes to, IEA
- CALD1 (caldesmon 1): enables, IDA PMID:7896806; IEA; IBA

Genes annotated directly: enables, IEA; IBA (19):
- CAP1 (cyclase associated actin cytoskeleton regulatory protein 1)
- EZR (ezrin)
- LMOD1 (leiomodin 1)
- LMOD2 (leiomodin 2)
- LMOD3 (leiomodin 3)
- MESDC1 (mesoderm development candidate 1)
- MSN (moesin)
- MTSS1L (MTSS1L, I-BAR domain containing)
- NF2 (neurofibromin 2)
- NF2L (neurofibromin 2-like)
- PARVA (parvin alpha)
- PARVB (parvin beta)
- PARVG (parvin gamma)
- PFN2 (profilin 2)
- PFN3 (profilin 3)
- RDX (radixin)
- SSH1 (slingshot homolog 1 (Drosophila))
- SSH2 (slingshot protein phosphatase 2)
- SSH3 (slingshot protein phosphatase 3)

Genes annotated directly: enables, IEA (144):
- A0A3Q2TXK2
- A0A8V0XSA0
- A0A8V0Y4F9
- A0A8V0YTP2
- ABL1 (ABL proto-oncogene 1, non-receptor tyrosine kinase)
- ABLIM1 (actin binding LIM protein 1)
- ABLIM2 (actin binding LIM protein family member 2)
- ABLIM3 (actin binding LIM protein family member 3)
- ABRA (actin binding Rho activating protein)
- ADD2 (adducin 2)
- ALKBH4 (alkB homolog 4, lysine demethylase)
- ANKRD24 (ankyrin repeat domain 24)
- ANLN (anillin actin binding protein)
- CAP2 (cyclase associated actin cytoskeleton regulatory protein 2)
- CAPZB (capping actin protein of muscle Z-line beta subunit)
- CCDC88A (coiled-coil domain containing 88A)
- CD2AP (CD2 associated protein)
- CDK5R2 (cyclin dependent kinase 5 regulatory subunit 2)
- CFL2 (cofilin 2)
- CNN1 (calponin 1)
- CNN2 (calponin 2)
- CNN3 (calponin 3)
- COBL (cordon-bleu WH2 repeat protein)
- CORO7 (coronin 7)
- COTL1 (coactosin like F-actin binding protein 1)
- CROCC (ciliary rootlet coiled-coil, rootletin)
- CTTN (cortactin)
- CXCR4 (C-X-C motif chemokine receptor 4)
- DAAM1 (dishevelled associated activator of morphogenesis 1)
- DAAM2 (dishevelled associated activator of morphogenesis 2)
- DAG1 (dystroglycan 1)
- DBN1 (drebrin 1)
- DBNL (drebrin like)
- DIAPH2 (diaphanous related formin 2)
- DIAPH3 (diaphanous related formin 3)
- DMD (dystrophin)
- DMTN (dematin actin binding protein)
- DSTN (destrin, actin depolymerizing factor)
- EPB41 (erythrocyte membrane protein band 4.1)
- EPB41L1 (erythrocyte membrane protein band 4.1 like 1)
- EPB41L2 (erythrocyte membrane protein band 4.1 like 2)
- EPB41L3 (erythrocyte membrane protein band 4.1 like 3)
- ERMN (ermin)
- ESPN (espin)
- EVL (Enah/Vasp-like)
- FERMT2 (fermitin family member 2)
- FHDC1 (FH2 domain containing 1)
- FHOD1 (formin homology 2 domain containing 1)
- FHOD3 (formin homology 2 domain containing 3)
- FLII (FLII, actin remodeling protein)
- FMNL1 (formin like 1)
- FMNL2 (formin like 2)
- FSCN1 (fascin actin-bundling protein 1)
- GAS2L3 (growth arrest specific 2 like 3)
- GC (GC vitamin D binding protein)
- GIPC1 (GIPC PDZ domain containing family member 1)
- GMFB (glia maturation factor beta)
- GRID2IP (Grid2 interacting protein)
- GSN (gelsolin)
- HCLS1 (hematopoietic cell-specific Lyn substrate 1)
- HIP1 (huntingtin interacting protein 1)
- HIP1R (huntingtin interacting protein 1 related)
- HNRNPU (heterogeneous nuclear ribonucleoprotein U)
- HOMER2 (homer scaffolding protein 2)
- HOOK1 (hook microtubule tethering protein 1)
- HPCA (hippocalcin)
- IMPACT (impact RWD domain protein)
- INF2 (inverted formin, FH2 and WH2 domain containing)
- IPP (intracisternal A particle-promoted polypeptide)
- ITGB1 (integrin subunit beta 1)
- JMY (junction mediating and regulatory protein, p53 cofactor)
- KCNMA1 (potassium calcium-activated channel subfamily M alpha 1)
- KIF18A (kinesin family member 18A)
- KLHL2 (kelch like family member 2)
- KPTN (kaptin, actin binding protein)
- LIMCH1 (LIM and calponin homology domains 1)
- LMO7 (LIM domain 7)
- LOC107049717 (formin-like protein 3)
- LOC107056280 (drebrin-like)
- LOC121108098 (formin-like protein 3)
- LOC419333 (formin-like protein 16-like)
- LRRC10 (leucine rich repeat containing 10)
- LRRK2 (leucine rich repeat kinase 2)
- LSP1P1 (lymphocyte-specific protein 1 pseudogene 1)
- MACF1 (microtubule-actin crosslinking factor 1)
- MAEA (macrophage erythroblast attacher, E3 ubiquitin ligase)
- MKL1 (megakaryoblastic leukemia (translocation) 1)
- MTSS1 (MTSS1, I-BAR domain containing)
- MYH10 (myosin, heavy chain 10, non-muscle)
- MYH9 (myosin, heavy chain 9, non-muscle)
- MYO19 (myosin XIX)
- MYO9B (myosin IXB)
- MYOZ2 (myozenin 2)
- NEB (nebulin)
- NEBL (nebulette)
- NRAP (nebulin-related anchoring protein)
- OPHN1 (oligophrenin 1)
- P4HB (prolyl 4-hydroxylase subunit beta)
- PANX1 (pannexin 1)
- PARK2 (parkin RBR E3 ubiquitin protein ligase)
- PLEKHG3 (pleckstrin homology and RhoGEF domain containing G3)
- PPP1R42 (protein phosphatase 1 regulatory subunit 42)
- PXK (PX domain containing serine/threonine kinase like)
- RAI14 (retinoic acid induced 14)
- SHROOM1 (shroom family member 1)
- SHROOM2 (shroom family member 2)
- SHROOM3 (shroom family member 3)
- SLC6A2 (solute carrier family 6 member 2)
- SPIRE1 (spire type actin nucleation factor 1)
- SPIRE1L (spire-type actin nucleation factor 1-like)
- SPIRE2 (spire-type actin nucleation factor 2)
- SPTB (spectrin beta, erythrocytic)
- SPTBN1 (spectrin beta, non-erythrocytic 1)
- SPTBN2 (spectrin beta, non-erythrocytic 2)
- SVIL (supervillin)
- TAGLN (transgelin)
- TAGLN2 (transgelin 2)
- TAGLN3 (transgelin 3)
- TLN1 (talin 1)
- TLN2 (talin 2)
- TNNT2 (troponin T2, cardiac type)
- TP53I3 (tumor protein p53 inducible protein 3)
- TWF1 (twinfilin actin binding protein 1)
- TWF2 (twinfilin actin binding protein 2)
- UACA (uveal autoantigen with coiled-coil domains and ankyrin repeats)
- UTRN (utrophin)
- VASH1 (vasohibin 1)
- VASH2 (vasohibin 2)
- VCL (vinculin)
- VIL1 (villin 1)
- VILL (villin like)
- VPS18 (VPS18 core subunit of CORVET and HOPS complexes)
- WASF1 (WAS protein family member 1)
- WASF2 (WAS protein family member 2)
- WASF3 (WASP family member 3)
- WASF3L (WASP family member 3 like)
- WASHC1 (WASH complex subunit 1)
- WASL (Wiskott-Aldrich syndrome like)
- WHAMM (WAS protein homolog associated with actin, golgi membranes and microtubules)
- WIPF1 (WAS/WASL interacting protein family member 1)
- WIPF2 (WAS/WASL interacting protein family member 2)
- WIPF3 (WAS/WASL interacting protein family member 3)
- XIRP1 (xin actin binding repeat containing 1)
- YWHAH (tyrosine 3-monooxygenase/tryptophan 5-monooxygenase activation protein eta)

Genes annotated directly: enables, IBA (18):
PDLIM5 PHACTR2 LOC107050775 SYNPO2 MYRIP NCALD MICAL2 PDLIM4 SYNPO2L VPS16 LDB3 MLPH PDLIM7 PHACTR3 PDLIM3 MAP1S MAP1B TMOD2

Genes annotated directly: enables, IBA; IEA (9):
EPS8L2, FHL3, FMN1, FMN2, MAP1A, MICAL3, PLEKHH2, SYNPO, TMOD1

Further genes annotated to more specific terms (104):
A0A8V0WZE4, A0A8V0XZS0, A0A8V0YXK0, A0A8V0Z5U7, A0A8V0ZC23, A0A8V0ZUU8, A0A8V1A154, A0A8V1AAM6, A0A8V1APT6, ABITRAM, ACTN1, ACTN2, ACTN4, ACTR2, ACTR3, ADD1, ADD3, AIF1L, AMOTL2, ARPC1B, ARPC2, BIN1, BLOC1S6, CACNB2, CAPG,
CAPZA1, CAPZA2, CAPZA3, COBLL1, CORO1B, CORO2A, CORO2B, CORO6, CTNNA1, CTNNA2, CTNNA3, CTNNAL1, EFHD2, EGFR, EHBP1, EHBP1L1, FERMT1, FLNB, FSCN2, GAS2L2, IQGAP2, IQGAP3, KBTBD13, LASP1, LCP1,
LIMA1, LIMD2, LOC421441, LUZP1, MARCKS, MICALL1, MICALL2, MPRIP, MYH15, MYH1B, MYH1C, MYH1F, MYH7, MYH7B, MYL2, MYL3, MYL4, MYL6, MYO10, MYO16, MYO1A, MYO1B, MYO1E, MYO7A, MYO7L2,
MYO9A, NEXN, NOS3, P13538, P29616, PKNOX2, PLS3, POF1B, PPP1R19B, PPP1R19L, PPP1R9A, PRKCE, RCSD1, SAMD14, SCIN, SPTAN1, SPTBN5, SSFA2, SYNE3, TMEM201, TMSB15B, TMSB4B, TMSB4X, TPM1, TPM2,
TPM4, TRIOBP, TULP1, WDR1

Identifier: GO:0003779
Parent terms: is a cytoskeletal protein binding
Child terms with annotated genes: actin monomer binding (19); actin filament binding (161)
